Organism: Homo sapiens
Source: Enrichr library Rummagene signatures
Set type: gene sets mined from supplementary tables of open-access papers
Resource: https://rummagene.com/

Labelled down (224):
LTF UCP2 CTSV CDH5 MAFF ITGA5 MYL12B CSF2RA VIM VWF LIFR H4C4 H2AC20 H4C2 CDC42 FLNB MPL CCL3L3 CSPG4 PDK4 COL4A5 NOTCH1 FZD10 LIPE CCL3
H4C1 CCL4 CD55 H3-3A TP63 SOX10 PROX1 HEY1 LAMP2 VAMP3 CCL4L1 CAPN1 MYH11 CEBPD H4C12 GAB1 H4C3 FOXJ1 IL1B AGT LEPR DSC3 PROM1 YWHAZ FN1
BAMBI GALC TTR CSF1R EGR1 CXCL12 C7 OSMR ASCL1 OLIG2 TLN1 ACTG1 HDAC1 HSPA1B PTPRF DAB2 C8A PDGFD MST1L HLA-DMA ATF3 EDN1 ZNF488 IL13RA1 HLA-DRB1
ARPC3 MYRF H1-4 IL1A DOCK2 SERPINA3 PSEN1 PTPN1 CCND1 CTSL ICAM2 CCN2 CLIC4 H4C5 HEY2 SIRT2 JUNB GNG8 PLD1 INSR JAM3 A2M FGB NKX6-2 JUN
EIF2AK3 STAT5A H4C13 VCAN H4C8 NEK7 ITGA2 SLCO1C1 CCL3L1 MYL3 HLA-DRB4 TNC FOSB H4C9 CCL17 TREX1 PTGS2 IFNB1 PPP1R15A MYLK3 SCD LRP6 PRKCQ PLIN1 SLCO1A2
NQO1 UGT8 INSIG1 PLA2G4C COL1A2 ANGPT1 ERBB3 NFKBIA STAT3 S1PR3 PECAM1 CP DDIT3 PDGFRA TGFA PPP1R14A FOS MYL12A PTGES3 H4C15 SNAI2 GNA13 CLDN11 TOB1 MST1
PRKACB IRAK4 ACTG2 CDH1 JAG1 CPS1 CD36 GNAI1 CCL18 GNAI2 SPARC DNAJB1 TIMP1 ANXA5 CCL8 HSPA5 ANGPTL4 HSPA1A PLP1 FCGR2A CYTH1 HLA-DRB5 SERPINE1 FOXG1 HERPUD1
CFB HBEGF CCL4L2 CTNNA3 PER2 ACTC1 MMP14 H4C6 BTG2 SOX8 MET NKX2-2 CD44 FZD6 HLA-DRB3 CAV1 SCGB3A1 PLAT AMBP H4C11 CYSLTR1 H4C16 ID3 ACTA2 CNP
MMP10 H3-5 FGFR2 TPM1 CDKN1A IL6 HSPA2 H4C14 MBP TJP2 ONECUT2 FLNA ANGPT2 ITGB4 WNT4 SORT1 HMGB2 HMOX1 HTATIP2 ITK MYH3 VCAM1 MYLK MAG

Set: PMC4149353-pone.0102909.s006.xlsx-Cortex PD DOWN-Unnamed 1
Study: PMC4149353
